GO term: regulation of cell cycle phase transition
Species: Danio rerio
Database: Gene Ontology annotations
Description: Any process that modulates the frequency, rate or extent of cell cycle phase transition.
Identifier: GO:1901987
Synonyms: cell cycle control; regulation of cell cycle transition
Parent terms: is a regulation of cell cycle process
Regulates: regulates cell cycle phase transition
Child terms with annotated genes: regulation of cell cycle checkpoint (4); negative regulation of cell cycle phase transition (66); positive regulation of cell cycle phase transition (11); regulation of mitotic cell cycle phase transition (71); regulation of meiotic cell cycle phase transition (4); regulation of metaphase/anaphase transition of cell cycle (18); regulation of cell cycle G2/M phase transition (34); regulation of cell cycle G1/S phase transition (21)
Aspect: biological process
Evidence codes: IBA biological aspect of ancestor; IMP mutant phenotype

Genes annotated directly (2):
- faap100 (FA core complex associated protein 100): acts upstream of or within, IMP PMID:40232843
- dbf4b (DBF4B-CDC7 kinase regulatory subunit): involved in, IBA

Further genes annotated to more specific terms (99):
abraxas1, ambra1a, ambra1b, anapc15, anapc4, anapc5, anapc7, atm, atr, atrip, aurkb, aven, babam1, babam2, bub1, bub1ba, bub1bb, ccnd1, ccne1, cdc14ab, cdc14b, cdc25b, cdc25d, cdk10, cdkn1a,
cdkn1ba, cdkn2, cdkn2d, cdt1, cenpe, cenpf, cep63, chek1, chek2, chfr, chmp4bb, dlg1a, dlg1b, dtl, e2f7, eif2ak4, etaa1b, fbxo5, gnl3, gpr132a, gpr132b, haspin, hormad1, ints3, kank2,
kntc1, mad2l1bp, mastl, mdc1, miip, mre11a, mrnip, mus81, myo16, nabp1a, nabp2, nbn, ndc80, nek10, pagr1, pdik1l, pla2g4aa, pla2g4ab, rad17, rad9a, rad9b, rhno1, sack1d, sass6, si:dkeyp-115e12.6,
siah2l, spdl1, stil, swap70b, sycp1, tex14, ticrr, timeless, tipin, top2a, topbp1, tp53, tp53bp1, trip13, ttk, ufl1, usp28, waca, wdr76, wee1, znf207a, znf207b, znf830, zwilch
